GO term: ATPase-coupled monoatomic cation transmembrane transporter activity
Species: Gallus gallus
Database: Gene Ontology annotations
Description: Enables the transfer of a solute or solutes from one side of a membrane to the other according to the reaction: ATP + H2O + cation(out) = ADP + phosphate + cation(in).
Identifier: GO:0019829
Synonyms: ATP-dependent cation transmembrane transporter activity; cation-transporting ATPase activity
Parent terms: is a monoatomic cation transmembrane transporter activity; is a active monoatomic ion transmembrane transporter activity; is a ATPase-coupled transmembrane transporter activity
Child terms with annotated genes: P-type calcium transporter activity (8); P-type proton-exporting transporter activity (1); P-type sodium transporter activity (5); P-type potassium transmembrane transporter activity (5); P-type magnesium transporter activity (1); proton-transporting ATPase activity, rotational mechanism (20); P-type monovalent copper transporter activity (2); P-type manganese transporter activity (2)
Aspect: molecular function
Evidence codes: IEA electronic annotation

Genes annotated directly: enables, IEA (7):
- ATP7A (ATPase, Cu++ transporting, alpha polypeptide)
- ATP13A4 (ATPase 13A4)
- ATP13A2 (ATPase 13A2)
- ATP13A5 (ATPase 13A5)
- ATP7B (ATPase copper transporting beta)
- ABCC8 (ATP binding cassette subfamily C member 8)
- ATP13A3 (ATPase 13A3)

Further genes annotated to more specific terms (34):
- ATP12A (ATPase H+/K+ transporting non-gastric alpha2 subunit)
- ATP1A1 (ATPase Na+/K+ transporting subunit alpha 1)
- ATP1A2 (ATPase Na+/K+ transporting subunit alpha 2)
- ATP1A3 (ATPase Na+/K+ transporting subunit alpha 3)
- ATP1B1 (ATPase Na+/K+ transporting subunit beta 1)
- ATP2A1 (ATPase, Ca++ transporting, cardiac muscle, fast twitch 1)
- ATP2A2 (ATPase sarcoplasmic/endoplasmic reticulum Ca2+ transporting 2)
- ATP2A3 (ATPase sarcoplasmic/endoplasmic reticulum Ca2+ transporting 3)
- ATP2B1 (ATPase plasma membrane Ca2+ transporting 1)
- ATP2B2 (ATPase plasma membrane Ca2+ transporting 2)
- ATP2B4 (ATPase plasma membrane Ca2+ transporting 4)
- ATP2C1 (ATPase secretory pathway Ca2+ transporting 1)
- ATP2C2 (ATPase secretory pathway Ca2+ transporting 2)
- ATP5B (ATP synthase, H+ transporting, mitochondrial F1 complex, beta polypeptide)
- ATP6V0A1 (ATPase H+ transporting V0 subunit a1)
- ATP6V0A2 (ATPase H+ transporting V0 subunit a2)
- ATP6V0A4 (ATPase H+ transporting V0 subunit a4)
- ATP6V0B (ATPase H+ transporting V0 subunit b)
- ATP6V0C (ATPase H+ transporting V0 subunit c)
- ATP6V0D1 (ATPase H+ transporting V0 subunit d1)
- ATP6V0D2 (ATPase H+ transporting V0 subunit d2)
- ATP6V0E1 (ATPase H+ transporting V0 subunit e1)
- ATP6V1A (ATPase H+ transporting V1 subunit A)
- ATP6V1B2 (ATPase H+ transporting V1 subunit B2)
- ATP6V1C1 (ATPase H+ transporting V1 subunit C1)
- ATP6V1C2 (ATPase H+ transporting V1 subunit C2)
- ATP6V1D (ATPase H+ transporting V1 subunit D)
- ATP6V1E1 (ATPase H+ transporting V1 subunit E1)
- ATP6V1G1 (ATPase H+ transporting V1 subunit G1)
- ATP6V1G3 (ATPase H+ transporting V1 subunit G3)
- ATP6V1H (ATPase H+ transporting V1 subunit H)
- LOC776719 (V-type proton ATPase catalytic subunit A-like)
- TCIRG1 (T-cell immune regulator 1, ATPase H+ transporting V0 subunit a3)
- TMEM94 (transmembrane protein 94)
